cell body membrane
Canis lupus familiaris, Gene Ontology annotations

The plasma membrane of a cell that bears surface projections such as axons, dendrites, cilia, or flagella, excluding the plasma membrane on cell projections.

Identifier: GO:0044298
Synonyms: cell soma membrane
Parent terms: is a cellular anatomical structure; part of plasma membrane; part of cell body
Child terms with annotated genes: neuronal cell body membrane (15)
Aspect: cellular component
Evidence codes: IEA electronic annotation

Genes annotated directly (1):
- P2RY12 (purinergic receptor P2Y12): located in, IEA

Further genes annotated to more specific terms (15):
AMIGO1, CADM2, CD22, DAB2IP, FLRT1, KCNA2, KCNB1, KCNB2, KCNC1, KCNC2, KCNC3, KCNC4, KCNE3, SLC4A8, SLC6A2
